Organism: Homo sapiens
Source: Enrichr library Jensen TISSUES (part 3 of 5)
Set type: genes or proteins expressed in a tissue or cell type
Resource: http://tissues.jensenlab.org/

Genes, continued:
ITGB1BP2, ITGB2, ITGB3BP, ITGB4, ITGB5, ITGB6, ITGB7, ITGB8, ITGBL1, ITIH3, ITIH5, ITK, ITM2A, ITM2B, ITM2C, ITPA, ITPK1, ITPKB, ITPKC, ITPR1, ITPR2, ITPR3, ITPRID2, ITPRIP, ITPRIPL2,
ITSN1, ITSN2, IVD, IVNS1ABP, IWS1, IZUMO4, JADE1, JADE2, JADE3, JAG1, JAG2, JAGN1, JAK1, JAK2, JAM2, JAM3, JAML, JARID2, JAZF1, JCAD, JCHAIN, JDP2, JHY, JKAMP, JMJD1C,
JMJD4, JMJD6, JMJD8, JMY, JOSD1, JOSD2, JPH1, JPH2, JPH4, JPT1, JPT2, JRKL, JTB, JUN, JUNB, JUND, JUP, KALRN, KANK1, KANK2, KANK3, KANSL1, KANSL1L, KANSL2, KANSL3,
KARS1, KAT14, KAT2A, KAT2B, KAT5, KAT6A, KAT6B, KAT7, KAT8, KATNA1, KATNAL1, KATNAL2, KATNB1, KATNBL1, KATNIP, KAZALD1, KAZN, KBTBD11, KBTBD2, KBTBD3, KBTBD4, KBTBD6, KBTBD7, KCMF1, KCNAB1,
KCNAB2, KCNAB3, KCNB1, KCNC3, KCNC4, KCND1, KCND2, KCND3, KCNE3, KCNE4, KCNG1, KCNH2, KCNIP1, KCNIP2, KCNIP3, KCNIP4, KCNJ8, KCNK1, KCNK3, KCNK5, KCNK6, KCNMA1, KCNMB1, KCNMB2, KCNMB3,
KCNMB4, KCNN2, KCNN3, KCNN4, KCNQ1, KCNQ4, KCNS3, KCTD1, KCTD10, KCTD11, KCTD12, KCTD13, KCTD14, KCTD15, KCTD17, KCTD18, KCTD2, KCTD20, KCTD21, KCTD3, KCTD5, KCTD6, KCTD7, KCTD9, KDELR1,
KDELR2, KDELR3, KDM1A, KDM1B, KDM2A, KDM2B, KDM3A, KDM3B, KDM4A, KDM4B, KDM4C, KDM5A, KDM5B, KDM5C, KDM6A, KDM6B, KDM7A, KDM8, KDR, KDSR, KEAP1, KGD4, KHDC4, KHDRBS1, KHDRBS3,
KHK, KHNYN, KHSRP, KIAA0232, KIAA0319L, KIAA0513, KIAA0586, KIAA0753, KIAA0825, KIAA0930, KIAA1143, KIAA1191, KIAA1217, KIAA1328, KIAA1549, KIAA1586, KIAA1614, KIAA1671, KIAA1755, KIAA1958, KIAA2013, KICS2, KIDINS220, KIF11, KIF12,
KIF13A, KIF13B, KIF16B, KIF17, KIF1B, KIF1C, KIF20A, KIF20B, KIF21A, KIF22, KIF23, KIF26B, KIF27, KIF2A, KIF2C, KIF3A, KIF3B, KIF3C, KIF4A, KIF5A, KIF5B, KIF7, KIF9, KIFAP3, KIFBP,
KIFC1, KIFC2, KIFC3, KIN, KIR2DL2, KIRREL1, KIT, KITLG, KLC1, KLC2, KLC4, KLF10, KLF11, KLF12, KLF13, KLF15, KLF16, KLF2, KLF3, KLF4, KLF5, KLF6, KLF7, KLF8, KLF9,
KLHDC1, KLHDC10, KLHDC2, KLHDC3, KLHDC4, KLHDC8B, KLHDC9, KLHL11, KLHL12, KLHL13, KLHL14, KLHL15, KLHL17, KLHL18, KLHL2, KLHL20, KLHL21, KLHL22, KLHL23, KLHL24, KLHL25, KLHL26, KLHL27, KLHL28, KLHL29,
KLHL3, KLHL33, KLHL36, KLHL4, KLHL42, KLHL5, KLHL7, KLHL8, KLHL9, KLK1, KLK10, KLK11, KLK2, KLK3, KLK4, KLRB1, KLRC1, KLRD1, KLRG1, KLRK1, KM-PA-2, KMO, KMT2A, KMT2C, KMT2D,
KMT2E, KMT5A, KMT5B, KMT5C, KNDC1, KNOP1, KNSTRN, KNTC1, KPNA1, KPNA2, KPNA3, KPNA4, KPNA5, KPNA6, KPNB1, KPTN, KRABD1, KRABD2, KRABD3, KRABD4, KRABD5, KRAS, KRCC1, KREMEN1, KRI1,
KRIT1, KRR1, KRT10, KRT10-AS1, KRT13, KRT14, KRT16, KRT17, KRT18, KRT19, KRT23, KRT5, KRT6A, KRT7, KRT8, KRT80, KRTCAP2, KRTCAP3, KSR1, KTI12, KTN1, KXD1, KY, KYAT1, KYAT3,
KYNU, L1CAM, L2HGDH, L3HYPDH, L3MBTL1, L3MBTL2, L3MBTL3, L3MBTL4, LACC1, LACTB, LACTB2, LAD1, LAG3, LAGE3, LAIR1, LAMA1, LAMA2, LAMA3, LAMA4, LAMA5, LAMB1, LAMB2, LAMB3, LAMC1, LAMC2,
LAMC3, LAMP1, LAMP2, LAMP5, LAMTOR1, LAMTOR2, LAMTOR3, LAMTOR4, LAMTOR5, LANCL1, LANCL2, LAP3, LAPTM4A, LAPTM4B, LAPTM5, LARGE1, LARGE2, LARP1, LARP1B, LARP4, LARP4B, LARP6, LARP7, LARS1, LARS2,
LAS1L, LASP1, LAT, LAT2, LATS1, LATS2, LAYN, LBH, LBP, LBR, LCA5, LCA5L, LCAT, LCK, LCLAT1, LCMT1, LCMT2, LCN10, LCN12, LCN2, LCNL1, LCOR, LCORL, LCP1, LCP2,
LDAF1, LDAH, LDB1, LDB2, LDB3, LDHA, LDHB, LDHD, LDLR, LDLRAD2, LDLRAD3, LDLRAD4, LDLRAP1, LDOC1, LEF1, LEFTY1, LEFTY2, LEMD2, LEMD3, LENG1, LENG8, LEO1, LEPR, LEPROT, LEPROTL1,
LETM1, LETM2, LETMD1, LFNG, LGALS1, LGALS2, LGALS3, LGALS3BP, LGALS4, LGALS8, LGALS9, LGALSL, LGI2, LGI4, LGMN, LGR4, LGR5, LHFPL2, LHFPL6, LHFPL7, LHPP, LHX2, LHX6, LIAS, LIAT1,
LIF, LIFR, LIG1, LIG3, LIG4, LILRA5, LILRB2, LILRB4, LILRB5, LIMA1, LIMCH1, LIMD1, LIMD2, LIMK1, LIMK2, LIMS1, LIMS2, LIN52, LIN54, LIN7A, LIN7B, LIN7C, LIN9, LINC01560, LINC02693,
LINC03124, LINGO1, LINGO2, LINS1, LIPA, LIPE, LIPG, LIPT1, LITAF, LIX1L, LLGL1, LLGL2, LLPH, LMAN1, LMAN2, LMAN2L, LMBR1, LMBR1L, LMBRD1, LMBRD2, LMCD1, LMF1, LMF2, LMLN, LMNA,
LMNB1, LMNB2, LMNTD2, LMO2, LMO3, LMO4, LMO7, LMOD1, LMTK2, LNP1, LNPEP, LNPK, LNX1, LNX2, LOC100130015, LOC100132247, LOC100134091, LOC100288332, LOC100506127, LOC100506302, LOC101060440, LOC81691, LONP1, LONP2, LONRF1,
LONRF2, LONRF3, LOX, LOXL1, LOXL2, LOXL3, LOXL4, LPAR1, LPAR2, LPAR3, LPAR6, LPCAT1, LPCAT2, LPCAT4, LPGAT1, LPIN1, LPIN2, LPIN3, LPL, LPP, LPXN, LRATD1, LRATD2, LRBA, LRCH1,
LRCH2, LRCH3, LRCH4, LRFN3, LRFN4, LRFN5, LRG1, LRIF1, LRIG1, LRIG2, LRIG3, LRMDA, LRP1, LRP10, LRP11, LRP12, LRP3, LRP4, LRP5, LRP5L, LRP6, LRP8, LRPAP1, LRPPRC, LRR1,
LRRC1, LRRC14, LRRC15, LRRC17, LRRC2, LRRC20, LRRC23, LRRC25, LRRC27, LRRC28, LRRC32, LRRC34, LRRC37A, LRRC37A2, LRRC37A3, LRRC37B, LRRC4, LRRC40, LRRC41, LRRC42, LRRC43, LRRC45, LRRC46, LRRC47, LRRC49,
LRRC4B, LRRC57, LRRC58, LRRC59, LRRC61, LRRC70, LRRC75A, LRRC75B, LRRC8A, LRRC8B, LRRC8C, LRRC8D, LRRCC1, LRRFIP1, LRRFIP2, LRRIQ1, LRRK1, LRRK2, LRRN1, LRRN2, LRRN4CL, LRSAM1, LRWD1, LSAMP, LSG1,
LSM1, LSM10, LSM11, LSM12, LSM14B, LSM3, LSM4, LSM5, LSM6, LSM7, LSP1, LSR, LSS, LST1, LTA4H, LTAP1, LTB4R, LTBP1, LTBP2, LTBP3, LTBP4, LTBR, LTC4S, LTF, LTN1,
LTO1, LTV1, LUC7L, LUC7L2, LUC7L3, LUM, LURAP1, LURAP1L, LUZP1, LXN, LY6E, LY6G5B, LY6S-AS1, LY86, LY96, LYAR, LYL1, LYNX1, LYPD1, LYPD3, LYPD6, LYPLA1, LYPLA2, LYPLAL1, LYRM1,
LYRM4, LYRM7, LYRM9, LYSET, LYSMD1, LYSMD2, LYSMD3, LYSMD4, LYST, LYVE1, LYZ, LZIC, LZTFL1, LZTR1, LZTS1, LZTS2, LZTS3, M1AP, M6PR, MACC1, MACF1, MACIR, MACO1, MACROD1, MACROD2,
MACROH2A1, MACROH2A2, MAD1L1, MAD2L1, MAD2L1BP, MAD2L2, MADD, MAEA, MAF, MAF1, MAFB, MAFF, MAFG, MAFK, MAGEA11, MAGED1, MAGED2, MAGED4B, MAGEE1, MAGEF1, MAGEH1, MAGI1, MAGI2, MAGI3, MAGOH,
MAGOHB, MAGT1, MAIP1, MAK16, MALL, MALSU1, MALT1, MAMDC2, MAMDC4, MAML1, MAML2, MAML3, MAMLD1, MAMSTR, MAN1A1, MAN1A2, MAN1B1, MAN1C1, MAN2A1, MAN2A2, MAN2B1, MAN2B2, MAN2C1, MANBA, MANBAL,
MANEA, MANEAL, MANF, MANSC1, MAOA, MAOB, MAP1A, MAP1B, MAP1LC3A, MAP1LC3B, MAP1LC3B2, MAP1S, MAP2, MAP2K1, MAP2K2, MAP2K3, MAP2K4, MAP2K5, MAP2K6, MAP2K7, MAP3K1, MAP3K10, MAP3K11, MAP3K12, MAP3K13,
MAP3K2, MAP3K20, MAP3K3, MAP3K4, MAP3K5, MAP3K6, MAP3K7, MAP3K7CL, MAP3K8, MAP4, MAP4K1, MAP4K2, MAP4K3, MAP4K4, MAP4K5, MAP6, MAP7, MAP7D1, MAP7D3, MAP9, MAPDA, MAPK1, MAPK10, MAPK11, MAPK12,
MAPK13, MAPK14, MAPK15, MAPK1IP1L, MAPK3, MAPK6, MAPK7, MAPK8, MAPK8IP1, MAPK8IP2, MAPK8IP3, MAPK9, MAPKAP1, MAPKAPK2, MAPKAPK3, MAPKAPK5, MAPKBP1, MAPRE1, MAPRE2, MAPRE3, MAPT, MARCHF1, MARCHF2, MARCHF3, MARCHF5,
MARCHF6, MARCHF7, MARCHF8, MARCHF9, MARCKS, MARCKSL1, MARF1, MARK1, MARK2, MARK3, MARK4, MARS1, MARVELD2, MARVELD3, MASP1, MASP2, MAST2, MAST3, MAST4, MASTL, MAT2A, MAT2B, MATCAP1, MATCAP2, MATN2,
MATR3, MAU2, MAVS, MAX, MAZ, MB21D2, MBD1, MBD2, MBD3, MBD4, MBD5, MBD6, MBIP, MBLAC2, MBNL1, MBNL2, MBNL3, MBOAT1, MBOAT2, MBOAT7, MBP, MBTD1, MBTPS1, MBTPS2, MCAM,
MCAT, MCC, MCCC1, MCCC2, MCEE, MCF2L, MCFD2, MCHR1, MCL1, MCM2, MCM3, MCM3AP, MCM4, MCM5, MCM6, MCM7, MCM8, MCM9, MCMBP, MCOLN1, MCOLN3, MCPH1, MCRIP1, MCRIP2, MCRS1,
MCTP1, MCTP2, MCTS1, MCU, MCUB, MCUR1, MDFI, MDFIC, MDGA1, MDH1, MDH1B, MDH2, MDK, MDM2, MDM4, MDN1, MDP1, ME1, ME2, ME3, MEA1, MEAF6, MEAK7, MECP2, MECR,
MED1, MED10, MED11, MED12, MED13, MED13L, MED14, MED15, MED16, MED17, MED18, MED19, MED20, MED21, MED22, MED23, MED24, MED25, MED26, MED27, MED28, MED29, MED30, MED31, MED4,
MED6, MED7, MED8, MED9, MEDAG, MEF2A, MEF2B, MEF2C, MEF2D, MEGF6, MEGF8, MEGF9, MEI1, MEIS1, MEIS2, MEIS3, MELK, MELTF, MEN1, MEOX1, MEOX2, MEPCE, MERTK, MESD, MEST,
MET, METAP1, METAP1D, METAP2, METRN, METRNL, METTL1, METTL13, METTL14, METTL15, METTL16, METTL17, METTL18, METTL21A, METTL22, METTL23, METTL24, METTL25, METTL25B, METTL26, METTL27, METTL2A, METTL2B, METTL3, METTL4,
METTL5, METTL6, METTL8, METTL9, MEX3B, MEX3C, MEX3D, MFAP1, MFAP2, MFAP3, MFAP3L, MFAP4, MFAP5, MFF, MFGE8, MFHAS1, MFN1, MFN2, MFNG, MFRP, MFSD1, MFSD11, MFSD12, MFSD2A, MFSD6,
MFSD8, MGA, MGARP, MGAT1, MGAT2, MGAT3, MGAT4A, MGAT4B, MGAT5, MGLL, MGME1, MGMT, MGP, MGRN1, MGST1, MGST2, MGST3, MIA2, MIA3, MIB1, MIB2, MICAL1, MICAL2, MICAL3, MICALL1,
MICALL2, MICB, MICOS10, MICOS13, MICU1, MICU2, MICU3, MID1, MID1IP1, MID2, MIDEAS, MIDN, MIEF1, MIEF2, MIEN1, MIER1, MIER2, MIER3, MIF, MIF4GD, MIGA1, MIGA2, MIIP, MIMS1, MIMS2,
MINDY1, MINDY2, MINDY3, MINK1, MINPP1, MIOS, MIPEP, MIPOL1, MIS12, MIS18A, MIS18BP1, MISO1, MITD1, MITF, MIX23, MKI67, MKKS, MKLN1, MKNK1, MKNK2, MKRN1, MKRN2, MKS1, MKX, MLEC,
MLF1, MLF2, MLH1, MLH3, MLKL, MLLT1, MLLT10, MLLT11, MLLT3, MLLT6, MLPH, MLST8, MLX, MLXIP, MLYCD, MMAA, MMAB, MMACHC, MMADHC, MMD, MME, MMEL1, MMGT1, MMP1, MMP10,
MMP11, MMP14, MMP15, MMP16, MMP17, MMP19, MMP2, MMP23B, MMP26, MMP28, MMP3, MMP7, MMP8, MMRN1, MMRN2, MMS19, MMS22L, MMUT, MNAT1, MNDA, MNMIP1, MNS1, MNT, MOAP1, MOB1A,
MOB1B, MOB2, MOB3A, MOB3B, MOB3C, MOB4, MOCS1, MOCS2, MOCS3, MOGS, MOK, MON1A, MON1B, MON2, MORC2, MORC3, MORC4, MORF4L1, MORF4L2, MORN1, MORN2, MORN4, MORN5, MOSPD1, MOSPD2,
MOSPD3, MOV10, MOV10L1, MOXD1, MPC1, MPC2, MPDU1, MPDZ, MPEG1, MPG, MPHOSPH10, MPHOSPH6, MPHOSPH8, MPHOSPH9, MPI, MPLKIP, MPND, MPP1, MPP2, MPP3, MPP7, MPPE1, MPPED2, MPRIP, MPST,
MPV17, MPV17L, MPZL1, MPZL2, MR1, MRAP2, MRAS, MRC1, MRC2, MRE11, MREG, MRFAP1, MRFAP1L1, MRGBP, MRGPRF, MRI1, MRM1, MRM2, MRM3, MRNIP, MROH1, MROH6, MROH8, MRPL1, MRPL10,
MRPL11, MRPL13, MRPL14, MRPL15, MRPL16, MRPL17, MRPL18, MRPL19, MRPL2, MRPL20, MRPL21, MRPL22, MRPL23, MRPL24, MRPL27, MRPL28, MRPL3, MRPL32, MRPL33, MRPL34, MRPL35, MRPL36, MRPL37, MRPL38, MRPL39,
MRPL4, MRPL40, MRPL41, MRPL42, MRPL43, MRPL44, MRPL45, MRPL47, MRPL48, MRPL49, MRPL50, MRPL51, MRPL52, MRPL53, MRPL54, MRPL55, MRPL57, MRPL58, MRPL9, MRPS10, MRPS11, MRPS12, MRPS14, MRPS15, MRPS16,
MRPS17, MRPS18A, MRPS18B, MRPS18C, MRPS2, MRPS21, MRPS22, MRPS23, MRPS24, MRPS25, MRPS26, MRPS27, MRPS28, MRPS30, MRPS31, MRPS33, MRPS34, MRPS35, MRPS5, MRPS6, MRPS7, MRPS9, MRRF, MRS2, MRTFA,
MRTFB, MRTO4, MS4A14, MS4A2, MS4A4A, MS4A6A, MS4A7, MS4A8, MSANTD2, MSANTD3-TMEFF1, MSANTD4, MSC, MSH2, MSH3, MSH5, MSH6, MSI1, MSI2, MSL1, MSL2, MSL3, MSLN, MSMO1, MSN, MSR1,
MSRA, MSRB1, MSRB2, MSRB3, MST1, MST1R, MSTO1, MSX1, MSX2, MT-ATP6, MT-ATP8, MT-CO1, MT-CO2, MT-CO3, MT-CYB, MT-ND1, MT-ND2, MT-ND3, MT-ND4, MT-ND4L, MT-ND5, MT-ND6, MT1A, MT1E, MT1F,
MT1G, MT1H, MT1M, MT1X, MT2A, MTA1, MTA2, MTA3, MTAP, MTARC1, MTARC2, MTBP, MTCH1, MTCH2, MTCL1, MTCL2, MTCL3, MTCP1, MTDH, MTERF1, MTERF2, MTERF3, MTERF4, MTF1, MTF2,
MTFMT, MTFP1, MTFR1, MTFR1L, MTG1, MTG2, MTHFD1, MTHFD1L, MTHFD2, MTHFD2L, MTHFR, MTHFS, MTHFSD, MTIF2, MTIF3, MTM1, MTMR1, MTMR10, MTMR11, MTMR12, MTMR14, MTMR2, MTMR3, MTMR4, MTMR6,
MTMR9, MTNAP1, MTO1, MTOR, MTPAP, MTPN, MTR, MTRES1, MTREX, MTRF1, MTRF1L, MTRFR, MTRR, MTSS1, MTSS2, MTURN, MTUS1, MTUS2, MTX1, MTX2, MTX3, MUC1, MUC12, MUC13, MUC16,
MUC20, MUC4, MUL1, MUM1, MUS81, MUSTN1, MUTYH, MVB12A, MVB12B, MVD, MVK, MVP, MX1, MX2, MXD1, MXD3, MXD4, MXI1, MXRA5, MXRA7, MXRA8, MYADM, MYB, MYBBP1A, MYBL2,
MYC, MYCBP, MYCBP2, MYCT1, MYD88, MYDGF, MYEF2, MYG1, MYH10, MYH11, MYH14, MYH15, MYH3, MYH7B, MYH9, MYL12A, MYL12B, MYL3, MYL5, MYL6, MYL6B, MYL9, MYLIP, MYLK, MYNN,
MYO10, MYO15A, MYO18A, MYO19, MYO1B, MYO1C, MYO1D, MYO1E, MYO1F, MYO1G, MYO5A, MYO5B, MYO5C, MYO6, MYO9A, MYO9B, MYOC, MYOCD, MYOF, MYOM1, MYOM2, MYOZ3, MYPOP, MYRF, MYRIP,
MYSM1, MZB1, MZF1, MZT1, MZT2A, MZT2B, N4BP1, N4BP2, N4BP2L1, N4BP2L2, NAA10, NAA15, NAA16, NAA20, NAA25, NAA30, NAA35, NAA38, NAA40, NAA50, NAA60, NAA80, NAAA, NAALAD2, NAALADL1,
NAALADL2, NAB1, NAB2, NABP1, NABP2, NACAD, NACC1, NACC2, NADK, NADK2, NADSYN1, NAE1, NAF1, NAGA, NAGK, NAGLU, NAGPA, NAIF1, NAIP, NALF1, NAMPT, NAMPTP1, NANP, NANS, NAP1L1,
NAP1L2, NAP1L3, NAP1L4, NAP1L5, NAPA, NAPB, NAPEPLD, NAPG, NAPRT, NARF, NARS1, NARS2, NASP, NAT1, NAT10, NAT14, NAT9, NATD1, NAV1, NAV2, NAV3, NAXD, NAXE, NBAS, NBEA,
NBEAL1, NBEAL2, NBL1, NBN, NBPF11, NBPF12, NBPF14, NBPF15, NBPF20, NBPF3, NBR1, NCALD, NCAM1, NCAM2, NCAPD2, NCAPD3, NCAPG2, NCAPH2, NCBP1, NCBP2, NCBP3, NCDN, NCEH1, NCF1, NCF2,
NCF4, NCK1, NCK2, NCKAP1, NCKAP1L, NCKAP5L, NCKIPSD, NCLN, NCOA1, NCOA2, NCOA3, NCOA4, NCOA5, NCOA6, NCOA7, NCOR1, NCOR2, NCS1, NCSTN, NDC1, NDC80, NDE1, NDEL1, NDFIP1, NDFIP2,
NDN, NDNF, NDOR1, NDP, NDRG1, NDRG2, NDRG3, NDRG4, NDST1, NDST2, NDUFA1, NDUFA10, NDUFA11, NDUFA12, NDUFA13, NDUFA2, NDUFA3, NDUFA5, NDUFA6, NDUFA8, NDUFA9, NDUFAB1, NDUFAF1, NDUFAF2, NDUFAF3,
NDUFAF4, NDUFAF5, NDUFAF6, NDUFAF7, NDUFAF8, NDUFB1, NDUFB10, NDUFB11, NDUFB2, NDUFB3, NDUFB4, NDUFB5, NDUFB6, NDUFB7, NDUFB8, NDUFB9, NDUFC2, NDUFS1, NDUFS2, NDUFS3, NDUFS4, NDUFS5, NDUFS6, NDUFS7, NDUFS8,
NDUFV1, NDUFV2, NDUFV3, NEBL, NECAB1, NECAB2, NECAB3, NECAP1, NECAP2, NECTIN1, NECTIN2, NECTIN3, NECTIN4, NEDD1, NEDD4, NEDD4L, NEDD8, NEDD9, NEFM, NEGR1, NEIL1, NEIL2, NEK1, NEK10, NEK11,
NEK2, NEK3, NEK4, NEK6, NEK7, NEK8, NEK9, NELFA, NELFB, NELFCD, NELL2, NEMF, NEMP1, NEMP2, NENF, NEO1, NES, NET1, NETO2, NEU1, NEU3, NEURL1, NEURL1B, NEURL2, NEURL4,
NEXN, NF1, NF2, NFASC, NFAT5, NFATC1, NFATC2, NFATC2IP, NFATC3, NFATC4, NFE2L1, NFE2L2, NFE2L3, NFIA, NFIB, NFIC, NFIL3, NFIX, NFKB1, NFKB2, NFKBIA, NFKBIB, NFKBID, NFKBIE, NFKBIZ,
NFRKB, NFS1, NFU1, NFX1, NFXL1, NFYA, NFYB, NFYC, NGDN, NGEF, NGF, NGFR, NGLY1, NGRN, NHEJ1, NHERF1, NHERF2, NHLRC2, NHLRC3, NHP2, NHS, NHSL2, NHSL3, NIBAN1, NIBAN2,
NICN1, NICOL1, NID1, NID2, NIF3L1, NIFK, NIN, NINJ1, NINJ2, NINL, NIP7, NIPA1, NIPA2, NIPAL2, NIPAL3, NIPBL, NIPSNAP1, NIPSNAP2, NIPSNAP3A, NIPSNAP3B, NISCH, NIT1, NIT2, NKAP, NKAPD1,
NKD1, NKG7, NKIRAS1, NKIRAS2, NKRF, NKTR, NLE1, NLGN1, NLGN2, NLGN3, NLGN4X, NLK, NLN, NLRC5, NLRP1, NLRP2, NLRX1, NMB, NMD3, NME1, NME3, NME4, NME5, NME6, NME7,
NME8, NMI, NMNAT1, NMNAT2, NMNAT3, NMRAL1, NMRK1, NMT1, NMT2, NNAT, NNMT, NNT, NOA1, NOAZFP, NOB1, NOC2L, NOC3L, NOC4L, NOCT, NOD1, NOD2, NOL10, NOL11, NOL3, NOL4L,
NOL6, NOL7, NOL8, NOL9, NOLC1, NOM1, NOMO1, NOMO2, NOMO3, NONO, NOP10, NOP14, NOP16, NOP2, NOP53, NOP56, NOP58, NOP9, NOPCHAP1, NOS3, NOSIP, NOSTRIN, NOTCH1, NOTCH2, NOTCH2NLA,
NOTCH3, NOTUM, NOVA1, NOVA2, NOX4, NOXA1, NPAS2, NPAS3, NPAS4, NPAT, NPC1, NPC2, NPDC1, NPEPL1, NPEPPS, NPFF, NPHP1, NPHP4, NPIPA1, NPIPA3, NPIPB3, NPL, NPLOC4, NPM1, NPM2,
NPM3, NPNT, NPR1, NPR2, NPR3, NPRL2, NPRL3, NPTN, NPTX2, NPTXR, NPY1R, NQO1, NQO2, NR1D1, NR1D2, NR1H2, NR1H3, NR2C1, NR2C2, NR2C2AP, NR2F1, NR2F2, NR2F6, NR3C1, NR3C2,
NR4A1, NR4A2, NR4A3, NR5A2, NRARP, NRAS, NRBF2, NRBP1, NRBP2, NRCAM, NRDC, NRDE2, NREP, NRF1, NRG2, NRGN, NRIP1, NRIP2, NRIP3, NRN1, NRP1, NRP2, NRROS, NRSN2, NRXN2,
NRXN3, NSA2, NSD1, NSD2, NSD3, NSDHL, NSF, NSFL1C, NSG1, NSL1, NSMAF, NSMCE1, NSMCE2, NSMCE3, NSMCE4A, NSMF, NSRP1, NSUN2, NSUN3, NSUN4, NSUN5, NSUN6, NSUN7, NT5C, NT5C2,
NT5C3A, NT5C3B, NT5DC1, NT5DC2, NT5DC3, NT5E, NT5M, NTAN1, NTAQ1, NTF3, NTHL1, NTMT1, NTN1, NTN4, NTNG1, NTPCR, NTRK2, NTRK3, NUAK1, NUB1, NUBP1, NUBP2, NUBPL, NUCB1, NUCB2,
NUCKS1, NUCLEOLIN, NUDC, NUDCD1, NUDCD2, NUDCD3, NUDT1, NUDT10, NUDT11, NUDT12, NUDT14, NUDT15, NUDT16, NUDT16L1, NUDT17, NUDT18, NUDT19, NUDT2, NUDT21, NUDT22, NUDT3, NUDT4, NUDT5, NUDT6, NUDT7,
NUDT8, NUDT9, NUF2, NUFIP1, NUFIP2, NUMA1, NUMB, NUMBL, NUP107, NUP133, NUP153, NUP155, NUP160, NUP188, NUP205, NUP210, NUP214, NUP35, NUP37, NUP42, NUP43, NUP50, NUP54, NUP58, NUP62,
NUP62CL, NUP85, NUP88, NUP93, NUP98, NUPR1, NUS1, NUSAP1, NUTF2, NUTM2D, NVL, NXF1, NXN, NXNL2, NXPE3, NXPH3, NXT1, NXT2, NYNRIN, OAF, OARD1, OAS1, OAS2, OAS3, OAT,
OAZ1, OAZ2, OAZ3, OBI1, OBSCN, OBSL1, OCEL1, OCIAD1, OCIAD2, OCLN, OCRL, ODC1, ODF2, ODF2L, ODR4, OFD1, OGA, OGDH, OGDHL, OGFOD1, OGFOD2, OGFOD3, OGFR, OGFRL1, OGG1,
OGN, OGT, OIP5, OLA1, OLFM1, OLFM2, OLFM4, OLFML1, OLFML2A, OLFML2B, OLFML3, OMA1, OMD, OMG, OPA1, OPA3, OPCML, OPHN1, OPN3, OPTN, OR10A5, ORAI1, ORAI2, ORAI3, ORC2,
ORC3, ORC4, ORC5, ORC6, ORM1, ORM2, ORMDL1, ORMDL2, ORMDL3, OS9, OSBP, OSBPL10, OSBPL11, OSBPL1A, OSBPL2, OSBPL3, OSBPL5, OSBPL7, OSBPL8, OSBPL9, OSCP1, OSER1, OSGEP, OSGEPL1, OSGIN2,
OSMR, OSR1, OSR2, OSTC, OSTF1, OSTM1, OTUB1, OTUD1, OTUD3, OTUD4, OTUD5, OTUD6B, OTUD7B, OTULIN, OTULINL, OVGP1, OVOL2, OXA1L, OXCT1, OXLD1, OXNAD1, OXR1, OXSM, OXSR1, OXTR,
P2RX1, P2RX4, P2RX7, P2RY1, P2RY11, P2RY13, P2RY14, P3H1, P3H2, P3H4, P4HA1, P4HA2, P4HB, P4HTM, PA2G4, PAAF1, PABIR1, PABIR2, PABIR3, PABPC1, PABPC1L, PABPC3, PABPC4, PABPC5, PABPN1,
PACC1, PACRG, PACRGL, PACS1, PACS2, PACSIN2, PACSIN3, PAEP, PAF1, PAFAH1B1, PAFAH1B2, PAFAH1B3, PAFAH2, PAG1, PAGE4, PAGR1, PAICS, PAIP1, PAIP2, PAIP2B, PAK1, PAK1IP1, PAK2, PAK3, PAK4,
PALB2, PALD1, PALLD, PALM, PALM2AKAP2, PALMD, PALS1, PALS2, PAM, PAM16, PAMR1, PAN2, PAN3, PANK1, PANK2, PANK3, PANK4, PANX1, PAOX, PAPLN, PAPOLA, PAPOLG, PAPPA, PAPPA2, PAPSS1,
PAPSS2, PAQR3, PAQR4, PAQR7, PAQR8, PARD3, PARD3B, PARD6A, PARD6G, PARK7, PARL, PARM1, PARN, PARP1, PARP10, PARP11, PARP12, PARP14, PARP16, PARP2, PARP3, PARP4, PARP6, PARP8, PARP9,
PARPBP, PARS2, PARVA, PARVB, PARVG, PASK, PATJ, PATL1, PATZ1, PAWR, PAX2, PAX8, PAXBP1, PAXIP1, PAXX, PBDC1, PBK, PBLD, PBRM1, PBX1, PBX3, PBXIP1, PC, PCBD1, PCBD2,
PCBP1, PCBP2, PCBP3, PCBP4, PCCA, PCCB, PCDH1, PCDH11Y, PCDH12, PCDH17, PCDH18, PCDH20, PCDH7, PCDHB10, PCDHB12, PCDHB13, PCDHB14, PCDHB15, PCDHB16, PCDHB2, PCDHB4, PCDHB5, PCDHB7, PCDHGC4, PCED1A,
PCED1B, PCF11, PCGF1, PCGF2, PCGF3, PCGF5, PCGF6, PCID2, PCIF1, PCK1, PCK2, PCLAF, PCM1, PCMT1, PCMTD1, PCMTD2, PCNA, PCNP, PCNT, PCNX1, PCNX2, PCNX3, PCNX4, PCOLCE, PCOLCE2,
PCP4, PCSK1N, PCSK5, PCSK6, PCSK7, PCTP, PCYOX1, PCYOX1L, PCYT1A, PCYT1B, PCYT2, PDAP1, PDCD10, PDCD11, PDCD1LG2, PDCD2, PDCD2L, PDCD4, PDCD5, PDCD6, PDCD6IP, PDCD7, PDCL, PDCL3, PDE10A,
PDE11A, PDE12, PDE1A, PDE1B, PDE1C, PDE2A, PDE3A, PDE4A, PDE4B, PDE4C, PDE4D, PDE4DIP, PDE5A, PDE6B, PDE6D, PDE7A, PDE7B, PDE8A, PDE8B, PDE9A, PDGFA, PDGFB, PDGFC, PDGFD, PDGFRA,
PDGFRB, PDGFRL, PDHA1, PDHB, PDHX, PDIA3, PDIA4, PDIA5, PDIA6, PDIK1L, PDK1, PDK2, PDK3, PDK4, PDLIM1, PDLIM3, PDLIM4, PDLIM5, PDLIM7, PDP1, PDP2, PDPK1, PDPN, PDPR, PDRG1,
PDS5A, PDS5B, PDSS1, PDSS2, PDXDC1, PDXK, PDXP, PDZD11, PDZD2, PDZD4, PDZD7, PDZD8, PDZK1IP1, PDZRN3, PEA15, PEAK1, PEAR1, PEBP1, PECR, PEDS1, PEF1, PEG10, PEG3, PELI1, PELI2,
PELI3, PELO, PELP1, PEMT, PENK, PEPD, PER1, PER2, PER3, PERP, PES1, PET100, PET117, PEX1, PEX10, PEX11A, PEX11B, PEX12, PEX13, PEX14, PEX16, PEX19, PEX2, PEX26, PEX3,
PEX39, PEX5, PEX6, PEX7, PFAS, PFDN1, PFDN2, PFDN4, PFDN5, PFKFB2, PFKFB3, PFKFB4, PFKL, PFKM, PFKP, PFN1, PFN2, PGA3, PGAM1, PGAM4, PGAP1, PGAP2, PGAP3, PGAP4, PGAP6,
PGBD1, PGBD2, PGBD3, PGBD5, PGCKA1, PGD, PGF, PGGHG, PGGT1B, PGK1, PGLS, PGM1, PGM2, PGM2L1, PGM3, PGM5, PGP, PGPEP1, PGR, PGRMC1, PGRMC2, PGS1, PHACTR2, PHACTR4, PHAF1,
PHAX, PHB1, PHB2, PHC1, PHC2, PHC3, PHETA1, PHETA2, PHEX, PHF1, PHF10, PHF11, PHF12, PHF13, PHF14, PHF19, PHF2, PHF20, PHF20L1, PHF21A, PHF21B, PHF23, PHF3, PHF5A, PHF6,
PHF7, PHF8, PHGDH, PHIP, PHKA1, PHKA2, PHKB, PHKG1, PHKG2, PHLDA1, PHLDA3, PHLDB1, PHLDB2, PHLDB3, PHLPP1, PHLPP2, PHOSPHO2, PHPT1, PHRF1, PHTF1, PHTF2, PHYH, PHYHD1, PHYHIP, PHYKPL,
PI15, PI16, PI4K2B, PI4KA, PI4KB, PIANP, PIAS1, PIAS2, PIAS3, PIAS4, PIBF1, PICALM, PICK1, PID1, PIDD1, PIERCE1, PIEZO1, PIGA, PIGB, PIGC, PIGF, PIGG, PIGH, PIGK, PIGL

Gene list: Uterus
